Organism: Homo sapiens
Source: MSigDB 2026.2.Hs, GO biological process

Members (18):
BAG6, CHMP4A, CHMP4B, GET4, HSPA5, SEC61A1, SEC61A2, SEC61B, SEC61G, SEC62, SEC63, SGTA, SGTB, SSR1, SSR2, SSR3, SSR4, UBL4A

Gene list: GOBP_POST_TRANSLATIONAL_PROTEIN_TARGETING_TO_ENDOPLASMIC_RETICULUM_MEMBRANE
post-translational protein targeting to endoplasmic reticulum membrane
Exact source: GO:0006620
